Organism: Homo sapiens
Source: Harmonizome dataset HMDB Metabolites of Enzymes
Set type: metabolite
Association: protein-metabolite associations by manual literature curation
Measurement: association by literature curation

Genes (34):
CD36 LIPE CPT1B LIPC DGAT1 PNLIPRP2 MGLL PNLIP PNPLA3 PNPLA4 MOGAT3 APOA4 CPT1A CEL APOA5 LPL LIPG SLC27A1 P4HB LIPA CETP MOGAT1 CES1 APOE DGAT2
PLB1 APOA1 LIPF APOB CPT2 PNLIPRP1 APOC3 MOGAT2 MTTP

Set: TG(18:2(9Z,12Z)/22:4(7Z,10Z,13Z,16Z)/22:5(4Z,7Z,10Z,13Z,16Z))
Link: http://www.hmdb.ca/metabolites/HMDB52718
